Organism: Homo sapiens
Source: Enrichr library Rummagene signatures
Set type: gene sets mined from supplementary tables of open-access papers
Resource: https://rummagene.com/

Labelled up (196):
ACKR3 ADAM19 AFAP1L2 AGTR1 AHNAK ANGEL2 ANGPTL2 ANO1 ANXA1 ANXA2 ANXA2P2 ANXA5 ANXA8 ANXA8L1 ARID5B ATP7B AZIN1 B3GALNT1 CALD1 CAT CAV1 CCDC184 CCDC3 CCL2 CCN2
CD36 CD44 CD47 CDH11 CEMIP2 CFLAR CKLF COBLL1 COL12A1 COL1A1 COL1A2 COL3A1 COL4A1 COL5A1 COL5A2 COL6A3 COL8A2 COLEC12 COMT CPED1 CPQ CRISPLD2 CTSH CXCL12 CYB5R2
DCN DNAJC15 DRAM1 DSC3 DSE DUSP10 DYNLT3 EDN3 EFEMP1 EFNB2 EGFL6 EGFLAM EIF1AX EIF1AY EML4 ENC1 EPAS1 EPSTI1 ETS1 EVA1A EXO5 FRZB GABRP GCNT1 GFPT2
GGCT GJA1 GLIPR1 GPC6 GRTP1 HLX HOXA5 HOXB5 HOXB7 HOXB8 HOXC6 HOXC8 IFIT1 IFIT1B IGFBP7 IL18R1 IRAK1 ITPR1 KCNMA1 KDELR3 KDM5D KITLG LAMB1 LEMD3 LGALS8
LIMA1 LPAR1 LRATD2 LRRC1 LSP1 LUM MAMDC2 MAP1LC3A MARCKS MBP MED30 MGMT MMADHC MME MNS1 MYADM MYH9 MYOF NAP1L5 NAPRT NCOA7 NLGN4X NLGN4Y NME4 NOX4
NPY NR2F2 OLR1 OSBPL10 OXCT1 PAPPA PARM1 PCDH7 PCSK5 PDK4 PHF11 PHLDB2 PIEZO2 PITX1 PITX2 PLAGL1 PLIN2 PLSCR4 POSTN PPHLN1 PRKAR1A PRKCH PRRC2C PTGER4 PTGR1
PUS7L QPCT RAB32 RAD21 RELN RND3 RPL39L RPS4X S100A10 S100A6 SERPINB9 SERPINE2 SGK1 SH3BP4 SLC35F2 SLC39A8 SLC40A1 SLC7A7 SNAI2 SPARC SPDL1 SPON1 STXBP6 SVEP1 SYNCRIP
TAC3 TACSTD2 TDO2 TEK TFCP2 TFF3 TGFBI TMBIM4 TMEM168 TMEM200A TRAF5 TSPYL5 TUSC1 TXNRD2 UST XYLT1 ZKSCAN7 ZNF22 ZNF248 ZNF280D ZNF852

Gene set: PMC2946283-1471-213X-10-98-S4.XLSX-Tbl S9 UP In iPS-BC Vs ES-BC-Unnamed 2
Study: PMC2946283
